Gene set: RNA metabolic process (GO:0016070)
Species: Caenorhabditis elegans
Database: WormEnrichr library GO Biological Process AutoRIF
Set type: genes linked to the term through PubMed papers that mention both

Genes (68):
act-2, act-5, alkb-8, bli-1, ced-1, ced-2, ced-5, ceh-18, clec-160, cnc-2, cyl-1, daf-16, daf-2, eat-3, efa-6, egl-45, elt-2, erm-1, fath-1, flcn-1, flr-4, fzo-1, gld-1, glh-1, glr-1,
hbl-1, hda-6, him-6, hmp-2, idhg-1, ifb-1, ifg-1, inx-1, isp-1, lig-4, lin-32, lin-41, mdt-28, mev-1, misc-1, mlt-7, mut-16, nhr-1, nhr-8, nlp-30, pgrn-1, pkc-3, ptl-1, ptrn-1, puf-8,
rab-35, rab-5, rme-4, rpt-6, rrf-1, sec-8, set-1, set-16, set-2, skn-1, slc-25A37, sod-3, sqst-1, ssu-1, sup-26, tbc-10, wts-1, xpf-1
